# Mouse Motor Cortex-cluster-vascular Lepotomeningeal Cell 6

Organism: Mus musculus
Source: Enrichr library Azimuth 2023
Set type: marker genes of a cell type
Resource: https://azimuth.hubmapconsortium.org/

Genes (9):
Bnc2, Msln, Cped1, Tspan8, Prg4, Dapl1, Fn1, Bmp6, Slc7a11
